Positive Regulation of Translational Initiation (GO:0045948)
Homo sapiens, Enrichr library GO Biological Process 2026

Set type: genes annotated to a Gene Ontology biological process
Resource: http://www.geneontology.org/

Genes (25):
DAZ2, YTHDF3, DAZ1, EIF2B1, EIF2B4, EIF2B3, EIF2B2, RPS6KB2, YTHDF1, LARP1, MTOR, KHDRBS1, DAZ3, YTHDF2, RPS6KB1, BOLL, DDX3X, EIF2B5, DAZ4, SH3BGRL, POLR2G, CCL5, DAZL, UHMK1, HABP4
